Burns
Homo sapiens, Harmonizome dataset HuGE Navigator Gene-Phenotype Associations

Set type: phenotype
Association: gene-phenotype associations by automated GWAS curation
Measurement: genetic association by text-mining

Genes (11):
CD14 CDKN1B COMT IL10 IL17A IL1B IL6 LBP SERPINE1 TLR4 TNF
